Relations of Homo sapiens LRPAP1 in curated interaction databases, through Pathway Commons

LRPAP1 interacts with AGTPBP1 (IntAct/BioGRID) [PMID 30021884]; AHCY (IntAct) [PMID 28877994]; AKAP1 (BioGRID) [PMID 34079125]; ANKRD36B (BioGRID) [PMID 33961781]; AP2A1 (BioGRID) [PMID 35831314]; AP2M1 (BioGRID) [PMID 35831314]; APP (IntAct) [PMID 32814053]; ARSA (BioGRID) [PMID 33961781]; ASCC3 (HPRD) [PMID 17000644]; ASPH (IntAct/BioGRID) [PMID 32296183]; ATXN2 (HPRD) [PMID 17000644]; ATXN2L (HPRD) [PMID 17000644]; AXL (IntAct/BioGRID) [PMID 35384245]; BCAP31 (BioGRID) [PMID 34079125]; BTN3A1 (BioGRID) [PMID 33961781]; C1orf35 (BioGRID) [PMID 24981860]; CABCOCO1 (BioGRID) [PMID 33961781]; CALR3 (BioGRID) [PMID 31056421, 34079125]; CALU (BioGRID) [PMID 34079125]; CANX (BioGRID) [PMID 35271311]; CAPRIN1 (BioGRID) [PMID 35271311]; CCNT1 (IntAct/BioGRID) [PMID 24981860]; CD4 (BioGRID) [PMID 33961781]; CD81 (IntAct) [PMID 32900848]; CKAP4 (BioGRID) [PMID 24981860].
LRPAP1 interacts with CLK3 (HPRD) [PMID 17000644]; CNTF (IntAct) [PMID 20584990]; CNTFR (IntAct) [PMID 26858303]; COX4I1 (BioGRID) [PMID 34079125]; CPSF6 (BioGRID) [PMID 24981860]; CPSF7 (BioGRID) [PMID 24981860]; CSNK1D (BioGRID) [PMID 24981860]; CSNK1E (BioGRID) [PMID 24981860]; CTSB (BioGRID) [PMID 34709727]; CTSS (BioGRID) [PMID 34709727]; CTTN (IntAct/BioGRID) [PMID 24981860, 28877994]; CUL3 (BioGRID) [PMID 35563538]; CUL5 (BioGRID) [PMID 35831314]; CYB5A (BioGRID) [PMID 31536960]; DCPS (BioGRID) [PMID 35831314]; DDB2 (HPRD) [PMID 17000644]; DDX42 (BioGRID) [PMID 24981860]; DDX56 (BioGRID) [PMID 24981860]; DNAJB11 (BioGRID) [PMID 33957083]; DNAJB12 (BioGRID) [PMID 33957083]; DNAJB14 (BioGRID) [PMID 33957083]; DNAJB9 (BioGRID) [PMID 33957083]; DNAJC10 (BioGRID) [PMID 33957083]; DNAJC18 (BioGRID) [PMID 33957083]; DNAJC3 (BioGRID) [PMID 33957083].
LRPAP1 interacts with DNAJC30 (BioGRID) [PMID 33957083]; DPP4 (BioGRID) [PMID 34709727]; EIF4EBP1 (BioGRID) [PMID 16798736]; EIF5A (BioGRID) [PMID 24981860]; ELOA (BioGRID) [PMID 24981860]; EPB41L2 (BioGRID) [PMID 24981860]; EPB41L5 (BioGRID) [PMID 33961781]; EPHA10 (IntAct/BioGRID) [PMID 35384245]; ETV7 (IntAct/BioGRID) [PMID 21988832]; FAM20C (BioGRID) [PMID 32149426]; FAM76B (BioGRID) [PMID 24981860]; FAM98A (HPRD) [PMID 17000644]; FARP1 (HPRD) [PMID 16169070]; FGFR4 (IntAct/BioGRID) [PMID 35384245]; FIP1L1 (BioGRID) [PMID 24981860]; G3BP1 (IntAct) [PMID 34901782]; G6PD (BioGRID) [PMID 35831314]; GLUD1 (BioGRID) [PMID 24981860]; GMIP (IntAct/BioGRID) [PMID 32203420]; GPATCH4 (BioGRID) [PMID 24981860]; GTF2H1 (BioGRID) [PMID 33961781]; GTSE1 (BioGRID) [PMID 33961781]; HNRNPL (BioGRID) [PMID 35831314]; HOXA5 (BioGRID) [PMID 24981860]; HSCB (IntAct/BioGRID) [PMID 28380382].
LRPAP1 interacts with HSPA5 (BioGRID) [PMID 33957083]; IDS (BioGRID) [PMID 33961781]; IL1R2 (BioGRID) [PMID 33961781]; IRS1 (BioGRID) [PMID 35831314]; JADE2 (BioGRID) [PMID 33961781]; KNOP1 (BioGRID) [PMID 24981860]; LBX1 (HPRD) [PMID 17000644]; LCOR (IntAct/BioGRID) [PMID 28514442, 33961781]; LDLR (IntAct/BioGRID/HPRD) [PMID 7822276, 20030366, 28514442, 33961781]; LRP1 (BIND/IntAct/BioGRID/HPRD) [PMID 1374383, 8703036, 10747918, 11735425, 16101684, 17326667 and 3 more]; LRP1B (IntAct/BioGRID/HPRD) [PMID 11384978, 28514442, 33961781]; LRP2 (IntAct/BioGRID/HPRD) [PMID 7512726, 11912251, 16101684, 28514442, 33961781]; LRP4 (IntAct/BioGRID) [PMID 28514442, 33961781]; LRP8 (IntAct/DIP/BioGRID/HPRD) [PMID 10231386, 12899622, 16101684, 20223215, 28514442, 33961781]; LRRC59 (BioGRID) [PMID 34079125]; LUC7L2 (BioGRID) [PMID 24981860]; LYAR (BioGRID) [PMID 24981860]; MAPK1 (HPRD) [PMID 15342917]; MAPK3 (HPRD) [PMID 15342917]; MAPT (IntAct/BioGRID) [PMID 35063084, 35831314]; MAT2B (BioGRID) [PMID 35831314]; MCAT (HPRD) [PMID 17000644]; MECP2 (BioGRID) [PMID 24981860]; MEIS1 (HPRD) [PMID 17000644]; MEIS2 (BioGRID) [PMID 33961781].
LRPAP1 interacts with MEPCE (BioGRID) [PMID 24981860]; MFAP1 (BioGRID) [PMID 24981860]; MFAP4 (BioGRID) [PMID 33961781]; MICU2 (BioGRID) [PMID 33961781]; MRPS11 (BioGRID) [PMID 24981860]; MSH2 (BioGRID) [PMID 35831314]; MTOR (BioGRID) [PMID 16798736]; NAPA (IntAct) [PMID 28877994]; NAPG (IntAct) [PMID 28877994]; NCOR2 (HPRD) [PMID 17000644]; NGEF (BioGRID) [PMID 32203420]; NOP56 (BioGRID) [PMID 34079125]; NSRP1 (BioGRID) [PMID 24981860]; NUDT21 (BioGRID) [PMID 24981860]; NUFIP2 (BioGRID/HPRD) [PMID 17000644, 24981860]; NUMA1 (IntAct/BioGRID) [PMID 30021884]; NUP50 (BioGRID) [PMID 35831314]; NUSAP1 (BioGRID) [PMID 24981860]; OGDH (HPRD) [PMID 17000644]; PAK2 (BioGRID) [PMID 35831314]; PBXIP1 (HPRD) [PMID 17000644]; PDIA4 (BioGRID) [PMID 34079125]; PDIA6 (BioGRID) [PMID 24981860]; PHF6 (BioGRID) [PMID 24981860]; PHGDH (IntAct) [PMID 28877994].
LRPAP1 interacts with PID1 (BioGRID) [PMID 33961781]; PIP4K2A (BioGRID) [PMID 24981860]; PIP4K2C (BioGRID) [PMID 24981860]; PLEKHA7 (IntAct) [PMID 28877994]; PML (HPRD) [PMID 17000644]; POLA2 (IntAct/BioGRID) [PMID 16169070]; POP1 (BioGRID) [PMID 24981860]; PPIL4 (BioGRID) [PMID 24981860]; PPM1G (IntAct/HPRD) [PMID 16169070]; PPM1H (BioGRID) [PMID 35831314]; PPP1R10 (BioGRID) [PMID 24981860]; PRP4K (BioGRID) [PMID 24981860]; PRPF3 (BioGRID) [PMID 24981860]; PRPF38A (BioGRID) [PMID 24981860]; PRPF38B (BioGRID) [PMID 24981860]; PSPC1 (BioGRID) [PMID 24981860]; PXMP2 (BioGRID) [PMID 34079125]; PXN (BIND) [PMID 15163412]; RAF1 (BioGRID) [PMID 10783161]; RALGDS (BioGRID) [PMID 10783161]; RANBP2 (IntAct/BioGRID) [PMID 20936779]; RAPGEFL1 (IntAct/BioGRID) [PMID 30021884]; RBM25 (BioGRID) [PMID 24981860]; RBM33 (HPRD) [PMID 17000644]; RIGI (BioGRID) [PMID 32513696].
LRPAP1 interacts with RLF (HPRD) [PMID 17000644]; RNF4 (BioGRID) [PMID 29180619]; ROCK2 (IntAct/BioGRID) [PMID 28514442, 33961781]; RPN1 (IntAct) [PMID 28877994]; RPRD1B (IntAct) [PMID 28877994]; RPS19 (BioGRID) [PMID 24981860]; RPS21 (BioGRID) [PMID 24981860]; RPSA (IntAct/BioGRID) [PMID 24981860, 28877994]; RRBP1 (IntAct) [PMID 28877994]; RRP1B (BioGRID) [PMID 24981860]; RSPRY1 (IntAct) [PMID 28877994]; RTN4 (IntAct/BioGRID/HPRD) [PMID 16169070]; SAFB (IntAct) [PMID 28877994]; SART1 (BioGRID) [PMID 24981860]; SDC4 (IntAct) [PMID 28877994]; SDF2L1 (BioGRID) [PMID 33961781]; SEC13 (IntAct) [PMID 28877994]; SEC23A (IntAct) [PMID 28877994]; SEC23B (IntAct) [PMID 28877994]; SEC24C (IntAct) [PMID 28877994]; SEC31A (BioGRID) [PMID 35831314]; SEC61B (BioGRID) [PMID 34079125]; SEH1L (IntAct) [PMID 28877994]; SEMA7A (IntAct) [PMID 28877994]; SEPHS1 (IntAct) [PMID 28877994].
LRPAP1 interacts with SEPTIN2 (IntAct) [PMID 28877994]; SEPTIN7 (IntAct) [PMID 28877994]; SERPINH1 (IntAct) [PMID 28877994]; SET (IntAct) [PMID 28877994]; SETD1A (IntAct) [PMID 28877994]; SF1 (IntAct) [PMID 28877994]; SF3B4 (BioGRID) [PMID 24981860]; SFPQ (IntAct) [PMID 28877994]; SGF29 (IntAct) [PMID 28877994]; SGK1 (IntAct/BioGRID) [PMID 30021884]; SGTA (IntAct) [PMID 28877994]; SH3GL1 (IntAct) [PMID 28877994]; SH3KBP1 (IntAct) [PMID 28877994]; SHKBP1 (IntAct) [PMID 28877994]; SIPA1L3 (IntAct) [PMID 28877994]; SLBP (IntAct) [PMID 28877994]; SLTM (BioGRID) [PMID 24981860]; SMAD2 (IntAct) [PMID 20195357]; SMN1 (IntAct) [PMID 28877994]; SMN2 (IntAct) [PMID 28877994]; SMTN (IntAct) [PMID 28877994]; SNRNP70 (IntAct) [PMID 28877994]; SNW1 (IntAct) [PMID 28877994]; SNX9 (IntAct) [PMID 28877994]; SORBS1 (IntAct) [PMID 28877994].
LRPAP1 interacts with SORBS2 (IntAct) [PMID 28877994]; SORL1 (IntAct/BioGRID/HPRD) [PMID 8940146, 11294867, 11557679, 17326667, 26858303, 28514442 and 1 more]; SORT1 (IntAct/DIP/BioGRID/HPRD) [PMID 9013611, 9927419, 10085125, 18687776, 19122660, 20584990]; SP100 (IntAct/BioGRID) [PMID 24981860]; SPINT1 (IntAct) [PMID 28877994]; SPOUT1 (BioGRID) [PMID 24981860]; SPTAN1 (IntAct) [PMID 28877994]; SPTBN1 (IntAct) [PMID 28877994]; SQSTM1 (IntAct) [PMID 28877994]; SRC (IntAct) [PMID 28877994]; SRPK1 (BioGRID) [PMID 33961781]; SRRM2 (IntAct) [PMID 28877994]; SRRT (IntAct) [PMID 28877994]; SSR1 (IntAct) [PMID 28877994]; STOML2 (IntAct) [PMID 28877994]; STON2 (IntAct) [PMID 28877994]; SUMO2 (HPRD) [PMID 17000644]; SUMO3 (IntAct) [PMID 17000644]; SYDE2 (IntAct/BioGRID) [PMID 32203420]; SYNE3 (BioGRID) [PMID 34079125]; TACO1 (BioGRID) [PMID 24981860]; TAF1 (BIND) [PMID 12808131]; TAF2 (BioGRID) [PMID 24981860]; TARDBP (BioGRID) [PMID 35831314]; TCTN1 (IntAct/BioGRID) [PMID 26638075].
LRPAP1 interacts with TCTN3 (IntAct/BioGRID) [PMID 26638075]; TGOLN2 (BioGRID) [PMID 35696571]; TMA16 (BioGRID) [PMID 24981860]; TMEM106B (BioGRID) [PMID 33545068]; TOMM40 (HPRD) [PMID 17000644]; TOP1 (BioGRID) [PMID 24981860]; TOX4 (BioGRID) [PMID 24981860]; TP53 (BioGRID) [PMID 15489903]; TP53BP1 (IntAct/BioGRID) [PMID 24981860]; TPD52 (BioGRID) [PMID 35831314]; TRIM25 (BioGRID) [PMID 29117863]; TRIM67 (BioGRID) [PMID 36215168]; TSR1 (HPRD) [PMID 17000644]; TTC3 (IntAct) [PMID 35914814]; TTC5 (BioGRID) [PMID 35831314]; UBA1 (BioGRID) [PMID 35831314]; VAPA (BioGRID) [PMID 34079125]; VCL (BIND) [PMID 15163412]; VLDLR (IntAct/DIP/BioGRID/HPRD) [PMID 7592875, 8083232, 10571241, 12899622, 20223215, 28514442 and 1 more]; YY1 (BioGRID) [PMID 24981860]; ZRANB1 (BioGRID) [PMID 35944360].